# L-363

Organism: Homo sapiens
Source: Enrichr library DepMap WG CRISPR Screens Broad CellLines 2019
Set type: genes whose CRISPR knockout reduces the fitness of a cancer cell line
Resource: https://depmap.org/

Genes (513):
ABCG1, PMM2, CDCA3, RFFL, NSUN4, ZNRD2, OST4, KAT7, KRT16, ELOA, SYT12, MIMS1, RMI2, MINDY2, SMAD7, TVP23C, ZNHIT1, TAP1, RCOR3, AMBRA1, GFPT1, VPS72, MTA2, GNPNAT1, H1-4,
WDR48, LRP10, COX6A1, TMEM208, GPAA1, SLC7A1, PRAMEF17, SNRPB2, UROS, BLOC1S3, RANBP3, ADIPOR2, EMC2, C8orf88, CEP152, BLTP2, TAF5L, BDH2, SEPTIN2, POU2AF1, COX11, AHCYL1, MTHFD1, VAC14, CIT,
MBNL1, RBM12, ABHD17A, DCPS, PRAMEF5, DOLPP1, MAFB, ARPP19, TSC2, ITPK1, VAPA, IER3IP1, DUSP22, HSP90AB1, TFAP2C, TYMS, NCLN, GIGYF2, RIPK3, CDRT15P3, LINC02875, CPD, AGO1, MRPL37, ATP5PF,
CAMLG, COX4I1, PAGR1, PEX11B, ANKRD55, RAB13, COG7, PEX1, ELOF1, GATB, ARSA, TMEM41B, TAF13, POLG, IGSF3, SLC1A5, DNAJA1, COA3, PRKAR2A, TGFBRAP1, FOXC2, NDUFS3, STT3A, TLK2, SLC20A1,
ARPC2, DPH1, PDS5A, NDUFS1, TTC14, MEN1, PTAR1, PDCL, MED24, KIFBP, ARID3A, RBM33, WBP1L, ZNF367, RFK, B4GALT3, OR2A1, NDUFB2, LIN54, ATXN7L3, STK17B, DIDO1, GNA11, BTAF1, PRDM1,
HCRTR1, MCRS1, BRAP, FPGS, CCND2, TRIM49C, COX16, IKZF3, GART, COX6B1, NUP37, DPF2, BRPF1, CTBP2, OR4N2, GABPB1, EED, PTP4A1, ECHDC2, POC1A, KRT17, TGIF2, DET1, CTU1, MTRNR2L6,
ZBTB7A, CNEP1R1, MARCHF5, EPC1, UCHL5, ZNF335, KRT18, GTF2H5, CIZ1, TEPSIN, RRAGA, EPB42, EAPP, UBE2G2, NDST1, ACTR5, PIGO, ARID1A, CCDC78, RANBP1, NFKB2, GPX2, ZEB1, CNOT11, TWF1,
MED23, KRT25, ELF2, TRNAU1AP, RBSN, VPS16, DCAF15, RAB11FIP4, IPPK, HNRNPUL2, TM7SF2, VPS39, STK11, IRS1, CA5A, SLC2A1, SPINT1, VPS37C, WASHC4, ZCWPW2, ARID2, YPEL1, CCP110, DDX39A, IRF4,
TFAP4, HNRNPA0, IDE, DLST, WDR59, C17orf58, CLPS, PIK3R1, CBFB, DNAJC19, ATP6V0D1, NAMPT, RBM15, NDUFB9, CDK8, BATF2, ITPA, VPS52, SUPT7L, SNRPA, CNPY2, MBD2, SLMAP, ALG8, TAF4,
ANKRD52, PEF1, TMED10, TMEM167A, MACIR, SLC4A7, FOXL2, PTMA, CNBP, VCPIP1, FLCN, ALG9, CENPP, TP63, COP1, TSC22D2, HK2, PRODH2, MTF1, TCF3, DPPA2, RELB, PFDN4, TADA2B, ELP4,
COX10, SDHAF1, ARMC6, STK40, ATP1B3, MINDY1, SIK3, GTF2F1, WASHC3, OR6C6, LCMT1, CWC25, SCAND1, FBXO11, CLK2, UBE4B, KDSR, CENPO, LURAP1, CNTNAP3B, ELL2, STT3B, FBXO42, MGAT1, CTBP1,
TRAF2, SRRD, ZNF638, NPM3, TULP1, IKBKB, ARMH3, OCLN, C11orf58, ASF1B, RELA, CD2BP2, SLC3A2, MAP1LC3B, NFKBIA, STN1, OAZ1, HMCES, RPRD2, COA5, DND1, ATIC, NSRP1, NISCH, ALAD,
UGP2, CD27, STX4, BRD8, MATR3, NRAS, BRD2, DARS2, HMBS, MEF2C, VENTX, DDX19B, SH3GL1, IGF1R, OGDH, CSDE1, DPM1, CTXN1, SCO1, WASHC5, DNAJB6, BPTF, PTTG1, UBIAD1, CCDC6,
MED16, H2BC10, DROSHA, HEATR3, MRPS28, TAF3, SHLD1, DPM3, TMEM240, MTMR3, ACD, POLQ, CRAMP1, FURIN, TMED9, SVEP1, OR7G1, NAGLU, TRMT61A, DPH5, ATP5MG, SCYL1, ZC3H13, PAICS, IPMK,
HDAC1, ZC3H10, CASC3, GATC, KCTD10, TSC1, DPH2, UMPS, ADAT3, GPI, SMG8, ERCC4, EP300, MPDU1, PDCD6IP, CHKA, PPCDC, HIF1AN, NBPF15, NFKB1, TBC1D31, EIF4E2, ALG6, PRR22, CTAGE9,
TFPT, NPIPA5, H2BC3, RAB7A, WDR83OS, RAB1B, AP3B1, PITPNB, HS6ST1, CAD, GADD45GIP1, GTF3C3, CEP55, KIF2C, SUPT20H, SYVN1, CTDNEP1, IDH3A, PLEKHM1, SEMA6B, SRM, NOTCH3, SCNM1, RPIA, SDF2L1,
VPS54, ZFR, FOXK1, UBALD2, RAB5IF, SP2, CABIN1, TEF, CHUK, ZBED4, MICOS13, RGPD2, CIART, DAZAP1, TRIB1, COA6, BORCS7, SMARCC1, FKBP1A, GSDMB, YTHDF2, DHFR2, HNRNPA2B1, ALG3, ZNF384,
CAB39, WWTR1, CARM1, CERS2, MED31, TRMT6, NDUFA9, AIP, NCDN, ARHGAP45, TRMT1, AZIN1, STXBP1, TRIM48, TAF12, TBP, MTERF4, ST20, ARID3B, APC, PIGS, PIK3CA, PNISR, PGM3, MAPK6,
ATP2C1, SLBP, DDA1, VPS45, COX20, DPY30, UQCC1, MED15, POLE3, LUC7L2, CCDC43, TAF6L, USHBP1, MED13L, CCNC, GET4, LGALS3BP, PBRM1, ACLY, ATP5PO, NMNAT1, ALG12, PDSS2, UBE3D, PFAS,
FZR1, MEX3A, ATG9A, EIPR1, TUBD1, MED27, OSBP, PACS1, KRTAP9-2, SMARCA5, SAP130, KXD1, FNIP1, TUBB4A, MAPKAPK5, RNASEH2A, RIC8A, YIPF5, SPAG9, FECH, ZNF506, MYB, AK4, GOLGA6D, KMT5A,
PSME2, GOLGA8N, PAXIP1, NDUFB7, KIF20A, MAPKAP1, GPHRA, TADA1, COL17A1, CRYBB3, EMC6, CAPN9, PI4KB
